PMC8987207-DataSheet 1.xls-Fig 1G-CD8 TCR Specific DOWN
Homo sapiens, Enrichr library Rummagene signatures

Study: PMC8987207
Set type: gene sets mined from supplementary tables of open-access papers
Resource: https://rummagene.com/

Labelled down (559):
MED13L, EVL, SEMA4B, PLEKHG2, TOX, NSD3, GPSM3, AKNA, MARF1, ARRDC1, RTN4RL1, LRRC8C, SLAIN1, PHF1, SH2D3C, IGFBP4, LYST, DAP, VIPR1, BNIP3L, PLEKHN1, INTS6L, PECAM1, ADRB2, MTSS1,
STK10, GPRIN3, HSD17B11, FHIP2A, DENND2D, MACF1, ZZEF1, GRK6, LAPTM5, ATP2A3, ACTN1, SAP25, RETREG1, RFLNB, ESYT2, UBALD1, APP, LENG8, FRYL, IL18R1, IL17RA, CD79A, KIF21B, CROT, KLHDC1,
DYRK2, HP1BP3, ACP3, VIM, LIMD2, MAML2, MAP3K3, UBE2H, CNP, ATG13, ST3GAL1, TMEM59, IQSEC1, HIPK1, PELI1, NLRC3, SENP7, RNF122, SLC14A1, TACC1, CPM, BCL11B, PRR12, GLCCI1, ZER1,
SPN, NCF1, KMT2A, ARID1A, GPR21, CNGA1, DOCK2, GALNT6, MR1, DPYSL2, LEF1, DYRK1A, SGK1, B4GALT1, CC2D1B, PPM1K, KANSL1, IKBKE, TSPAN14, ARHGEF1, SNRK, ITGB7, SCP2, N4BP2L1, ABR,
ADD3, ADCY7, RBM33, ARHGEF18, FRY, RAPGEF2, RASGRP2, CELF2, SIDT1, GGTLC3, GPR146, S1PR1, TGFBR2, CIC, FOXK1, INSR, PPP1R18, CD55, ARHGAP15, NFATC3, JAKMIP1, SCML4, ANXA6, SYNJ2, SLAIN2,
SMPD2, TCF7, PLEKHO1, ABCA7, TET1, JMJD1C, LASP1, GRAP2, CBX7, PJA2, PRICKLE3, SNTB1, RIN3, NBEAL1, FRMD8P1, SRGAP2, SMAD7, PIGV, SLC6A19, GRK2, FHIP1B, AMPD3, JARID2, ADAMTS10, TXK,
CDKN1B, SELPLG, IP6K2, NSG2, RASA3, MARK2, ST8SIA1, ZMYM2, LIME1, MAP3K1, KHNYN, ULK2, PTEN, ACSF2, USP28, SH3BP1, HMG20A, TULP4, RGL2, MTA3, TNRC6B, FAM78A, WBP1, EP300, SCARB2,
TECPR1, FOXJ2, AFF1, CREBL2, RCN3, MYO1F, GAB3, TIMP2, RICTOR, PHF21A, SGSH, CEP350, SNX33, KANSL1L, KLF2, ST8SIA4, TLE4, CXCR4, SESN1, SYT11, LBH, ITPKB, UBE2D1, EPHX1, SLC25A36,
PACS1, CTPS2, NLK, CDC25B, ATP1B1, OTUD1, SMARCA2, KLF13, AMIGO2, PHF20L1, ADD1, PLCG1, TSPAN32, CPEB4, ITM2B, MID1, BICRA, FAAH, CRACR2A, HERC3, TIPE2, CCDC88C, MADD, OPLAH, PTGER1,
FOXO1, SPATA6, CD7, PPP1R13B, DSE, RBL2, MPPE1, SLC49A4, SZT2, SMPD1, TENT5C, KDM6A, PPP6R2, SGMS1, GPR68, SRPK2, PPP2R5A, TRAF3IP2, CXCR6, FAM193B, PKD1, ARID1B, AKAP13, RAC2, TLR1,
SPPL3, S1PR4, TIPE1, CTDSP1, PHC3, ARID5B, CYRIA, RAPGEF4, LDLRAP1, WASF2, AXIN2, KLF7, IL6R, PIK3R5, RFESD, PPP3CA, RGMB, PTPRE, ABLIM1, ZMYM5, ANKRD12, GGT3P, DIPK1A, SNX14, CD3G,
EIF2AK3, ING4, PITPNM1, NEMP2, CTDSP2, SERPINI1, LPIN1, GNAI2, TSHZ1, ZNRF1, ZNF260, TRIB2, TNRC6C, IZUMO4, NEDD4L, DENND4C, CDC42SE2, PIP4K2A, SESN3, SIKE1, FYCO1, UBASH3B, BCL2, HECTD3, ACP5,
LGALS8, ABCA3, RNF38, ARHGAP9, HAAO, GGT2P, XYLT2, ARID4A, DUSP10, TMIE, ADGRG5, CD72, STK17B, MYH9, RACGAP1, TTYH3, LIPA, RAMP1, ABCA2, SETX, FLT3LG, RNF144A, ANKRD44, MOB3A, H2AZ2,
MARVELD1, IGSF6, IFNGR2, RAB37, IQGAP2, TOP2B, TNIK, KLHL17, KDM3A, SSH1, MEX3B, NIPAL3, NEURL3, SPICE1, MKNK2, HEATR5B, KAT6B, SYNRG, SBF1, FAM234A, TPCN1, PRKACB, PLEKHM1, SLC16A5, ACSS1,
MINDY2, CAMK1D, GGTLC2, DOCK11, ST6GAL1, LEPROTL1, IL6ST, SORL1, CD96, APPL2, ARHGEF11, BACE1, STX2, QSER1, DEPDC1B, KMT2C, CRTC3, PRKD2, EHD3, ZMIZ1, SPRED2, PIK3CG, MICAL1, ATXN7, IL27RA,
ARRB1, KAT2B, JAK1, OTULINL, SLC28A2, SLC17A9, ACAP1, MAP4K4, UNKL, ELK4, SLC26A11, CHD3, IL7R, MAML1, CDC42EP3, UTRN, ATF7IP, CKLF, GGTLC1, PGAP1, GIMAP7, MRTFA, NUMA1, ARHGAP18, IQGAP1,
ESYT1, NCF1B, NBR1, HECA, TBC1D2B, RCSD1, CNR2, IFT80, CXXC5, DOCK8, SEC22C, SLC50A1, BMAL1, THEMIS2, CREBBP, RASGRP1, HEXB, ARHGAP25, KLF3, CHD6, RCBTB2, GGT1, RARG, ITPR3, SIT1,
GDI1, MOSPD1, PGLYRP2, CALCRL, PAG1, LRRC8A, CORO7, LRCH4, MAP4K2, KLRD1, ALS2CL, AGAP2, PKN1, ELF4, PIK3R1, CHD2, RASAL3, ZDHHC20, SETD1B, ARRB2, RINL, RNPEPL1, ELOVL7, NCF1C, ABCA1,
SP4, BCL9L, DAPL1, DNM2, ITGA6, STK38, ACAA2, GAPDHS, ABCD1, DENND1C, STK4, MAN2A2, MAST3, KMT2E, ORAI2, ABTB3, PACS2, AAK1, SLC11A2, KIF1B, GNAS, MCTP2, FCGRT, PATJ, ITPR2,
PCED1B, ST3GAL4, SLC9A9, ALDH6A1, FYB1, FCHO2, WDR37, NOD1, NCOA2, TRPV2, RPRD2, CARD11, KLHL6, TLN1, CNOT2, TENT5A, GRAMD4, INPP5D, ATP10D, LATS2, TTC7A, FRMD8, ANTXR2, SERF2, FLNA,
NARF, PREX1, UST, RB1CC1, SH3GL1, PSAP, ACVR1B, RFX3, ETS1, RAPGEF6, CPT1A, FNDC9, ZC3H6, PITPNC1, FMNL1, RAVER2, DUSP7, POLI, THRA, MBLAC2, B3GNT5, SSH2, L3MBTL3, BBS9, SLC44A2,
FAM117B, ARHGAP4, GLIPR1, PRRC2B, ARHGEF6, TTC28, PIAS1, INSYN2B, ZNRF2, PRKCZ, FGD3, GIT2, TMEM63A, PAIP2, TMEM106B, ITGA4, ILK, PKD2L2, KDM3B, MAP4K3, PDE2A, ZNF318, SEMA4D, CTSA, INPP4A,
HVCN1, LNPEP, TLE5, MGST2, AMPD1, PLEC, AKT3, SEMA4F, SH3KBP1
